Organism: Homo sapiens
Source: Probes & Drugs

Targets (9):
- TSHR (thyroid stimulating hormone receptor): biochemical pActivity 5.7
- ALDH1A1 (aldehyde dehydrogenase 1 family member A1): biochemical pActivity 4.4
- FFP: biochemical pActivity 4.2
- ALOX12 (arachidonate 12-lipoxygenase, 12S type): biochemical pActivity 4.5
- KDM4E (lysine demethylase 4E): biochemical pActivity 4.55
- MAPT (microtubule associated protein tau): biochemical pActivity 4.92
- TGR: biochemical pActivity 6.45
- HSD17B10 (hydroxysteroid 17-beta dehydrogenase 10): biochemical pActivity 5.3
- LMNA (lamin A/C): biochemical pActivity 4.85

Compound: PD230003
